CREBBP
Homo sapiens, Harmonizome dataset Hub Proteins Protein-Protein Interactions

CREB binding protein. This gene is ubiquitously expressed and is involved in the transcriptional coactivation of many different transcription factors. First isolated as a nuclear protein that binds to cAMP-response element binding protein (CREB), this gene is now known to play critical roles in embryonic development, growth control, and homeostasis by coupling chromatin remodeling to transcription factor recognition. The protein encoded by this gene has intrinsic histone acetyltransferase activity and also acts as a scaffold to stabilize additional protein interactions with the transcription complex. This protein acetylates both histone and non-histone proteins. This protein shares regions of very high sequence similarity with protein p300 in its bromodomain, cysteine-histidine-rich regions, and histone acetyltransferase domain. Mutations in this gene cause Rubinstein-Taybi syndrome (RTS). Chromosomal translocations involving this gene have been associated with acute myeloid leukemia. Alternative splicing results in multiple transcript variants encoding different isoforms. [provided by RefSeq, Feb 2009] (NCBI Entrez Gene Database, 1387)

Link: http://www.ncbi.nlm.nih.gov/gene/1387
Set type: hub protein
Association: protein-hub protein associations from aggregated protein-protein interaction data
Measurement: association by data aggregation

Genes (320):
WWTR1, HNF1A, ZBTB2, TRAF4, DDX17, H3-3A, HNF4A, MDC1, THRA, PIAS1, HMGB2, ACVR1, ESR2, POLR2A, PML, CEBPA, CREB1, POU1F1, KAT2B, HIF1A, HOXB7, CDK5RAP3, MSH6, FOXO1, PRKACA,
HOXA9, FHL2, MYC, HDAC2, STAT5B, PRKCA, RFC1, KLF13, ANAPC7, KAT2A, MATK, CARM1, MYBL1, POU2F3, E2F3, CDH2, SMARCB1, EIF2B1, PLK2, MSX1, TCF3, PPARG, HMGA1, HOXA10, PLAGL1,
CDC20, ALX1, SND1, CREB3L4, EPAS1, FOXO4, ETS1, RELA, ESR1, SP1, EBF1, PAPOLA, PPARGC1A, MAFG, LYN, ACTA2, SMARCA4, BRCA1, IRF1, PTMA, NUP98, JUN, DAXX, TBX21, CSNK2A2,
E2F5, E2F1, SOCS1, MYBL2, MBD2, EP300, SNIP1, H3-4, PROX1, SETD1A, ONECUT1, JDP2, ELK1, SOX9, PCMT1, RBCK1, GMEB2, ATF2, HOXB4, KMT2A, AIRE, SRF, NLK, HOXB6, MED21,
DEK, KLF5, PIAS3, FOSB, HOXB2, CHUK, CDKN1A, MAPK10, HOXD4, SH3GL1, DDX5, RPS6KA2, PRKCZ, FOXO3, SPIB, TRIP10, TAF6L, CITED1, TCF12, MTDH, TCF7L1, CCNC, YY1, UBTF, SRCAP,
SMAD4, EGR1, LEF1, GLI3, IRF3, SPI1, VDR, FGFR1, CREBBP, GRIP1, SMAD2, HLF, NCOA2, MAFK, ZBTB17, RBBP4, WT1, ANAPC2, CREB5, SS18L1, TRIM21, HMGB1, DACH1, CALCOCO1, SMAD3,
AKT1, GAK, NCOR1, SERTAD2, CRX, REL, LDLR, NPAT, TCF7L2, NEUROG1, KLF1, STAT2, SMARCC2, CDK8, HDAC1, SMAD1, ABL1, CUX1, H4C1, CTNNB1, XRCC6, EID3, KAT5, NCOA3, TACC2,
KHDRBS1, ABCA1, CPAP, HOXB3, CITED2, CEBPB, BCL6, RARA, PRPF40A, TP73, CDC25B, FOS, NFIA, CEBPD, NFE2, HES6, HSF1, STAT1, NFKB1, CAMK4, TCF7, RPS6KA1, GATA1, NFIC, CTBP1,
NFATC4, SP3, AR, HDAC3, SF1, PHOX2A, FOXM1, ANAPC5, KLF4, MYOD1, GABPA, MGMT, PRKCD, MYB, H4C16, RPS6KA3, TRIP4, ZNF639, NFE2L2, TP53BP1, HIPK2, RUNX2, HOXA11, EIF4G2, NMI,
ATF4, IRF7, CDH1, ETS2, NFATC2, NAP1L1, CDX2, CSK, H3C1, MSH2, MAML2, NCOR2, TDG, PELP1, GTF2B, STAT5A, HOXB1, CREB3L2, NPAS2, SERTAD1, CREB3L1, UBC, HNF1B, PTMS, ATF1,
NR3C1, KPNA2, TP53, SREBF1, ATXN3, TRERF1, CREB3L3, MAPK1, RUVBL1, HOXB9, SREBF2, IKBKG, MECOM, RBBP7, FOSL1, ING1, IRF8, CDK2, SERTAD3, STAT3, RPA2, MAML1, YWHAH, CREB3, STAT4,
NR5A1, NCOA1, GMEB1, SET, SRC, TGS1, ELF3, N4BP2, KAT6A, NCOA6, SMARCC1, PAX5, MAFB, MTF1, NKX2-1, RXRG, TAT, GCM1, STAT6, BCL3, IKBKB, SUV39H1, MDM2, CSNK2A1, CREM,
RPS6KA5, MED25, CPSF6, CDC16, MAP3K5, PARP1, MKNK1, APC, ATF4P3, AP1B1, KPNA6, RUNX1, MIER1, JUNB, HOXD10, MAF, EWSR1, IFNAR2, CNOT3, HTT
